# SF539

Organism: Homo sapiens
Source: Enrichr library DepMap WG CRISPR Screens Sanger CellLines 2019
Set type: genes whose CRISPR knockout reduces the fitness of a cancer cell line
Resource: https://depmap.org/

Genes (414):
ITM2B, SUMO1, DNAAF10, CENPO, NMNAT1, TIMM29, MAD2L1BP, PPP3CB, STAT1, BTAF1, FEN1, EDF1, WWTR1, TUBG2, EEF2KMT, HSP90B1, UFM1, NOC3L, SRF, ADH5, NACA, RALBP1, C19orf53, MRGBP, GINM1,
SCAP, HIGD1A, CSTF2, RAB1A, PELO, SUPT4H1, KRTAP4-12, HSPD1, TAF2, CDS2, SLC25A5, GTF3C3, MCMBP, NAMPT, CTAGE9, MT1H, ZNF431, MRE11, USP7, RTCB, TRPM7, RNF103-CHMP3, HGS, DNAJC2, SKP2,
DHX33, INTS5, KIF14, IPO7, TM2D1, UGP2, AAAS, DDX1, FBXO42, ORC3, DIAPH3, NCKAP1, UNC50, RPN1, POTEG, GPX4, NAA25, RFPL2, POLR1E, SP110, GTF2H2, KRTAP5-8, EIF4G1, MAP1LC3B, TSEN2,
UFSP2, SEC63, CKS2, ACTB, VPS4A, HSPA13, NSMCE4A, RILP, POTEE, POC1B-GALNT4, SUPT3H, C17orf58, YTHDF2, ZNF143, IMMT, DNAJC9, NXF2, ATP6V0E1, MED8, PAQR8, ASCC3, TELO2, SRP14, TRMT6, GET4,
KPNA4, TGFBR1, DPAGT1, CDIPT, TM2D2, GFER, THG1L, TFDP1, GTF3C4, KRT86, TACC3, INTS10, BRD2, BIRC2, SMS, ZC3H18, CNOT9, YPEL1, E2F3, INS, VHL, GEMIN2, NSMCE3, MVD, LSM10,
VBP1, CNOT1, GLRX3, ADAR, PTP4A1, DROSHA, UBA5, MLST8, NCOA5, STEEP1, MED26, CENPT, USP18, ANXA8L1, YPEL5, XPO5, BNIP3, SURF6, MYL12A, ITGAV, ACTR3, AIRIM, ARMC5, BTBD7, FAM25A,
CPAMD8, BRAT1, PDCD5, CWF19L2, AP1S2, CFLAR, PIK3C3, DYRK1A, VPS37A, BPTF, TAF13, NSMCE2, UVRAG, TRAF2, HUWE1, NAE1, KRTAP4-8, HAPLN2, NDOR1, VRK1, TOMM20, HUS1, ICE2, NFYB, LIN7C,
NOP9, RIC1, ACACA, RGPD1, RBM10, AUP1, NDC1, MATR3, GPR61, ELP2, ATL2, ANLN, TBC1D20, HNRNPA2B1, SRPRB, DNM1L, DEFB105B, CCDC6, TPI1, TAF1D, SLC31A1, PPP1CA, PIK3R4, EMC7, NELFA,
DCP2, FAF2, PTPMT1, CFAP20, CAND1, MYH9, TOMM70, RANBP1, LLPH, GABPB1, FDPS, DHPS, FECH, MKLN1, POLR1D, GTF2H3, NSMCE1, GET1, MBTPS1, HNRNPH3, MIS18BP1, FAM133B, PDCD6IP, DDX55, UQCRQ,
SUPT7L, SPNS1, DDX11, ACIN1, IDI1, PTDSS1, RBSN, VMA21, FXN, ALG13, PGK1, LEMD2, ACTR8, GPHRA, ACTR1A, AHCY, WNK1, CDCA5, NXT1, IPO9, ERCC6L, GOLT1B, INTS15, PIGY, TPRKB,
AGAP7P, CYFIP1, TRA2B, PTPN1, COX20, SKA3, CWF19L1, LCMT1, KDSR, MICOS10, PA2G4, TXNRD1, PCMTD2, MRPL45, TIPARP, LONRF2, SVBP, SART1, DNMT1, VPS13D, CTU1, FDXR, VMA12, VPS72, BMPR1A,
HNRNPM, BDP1, AIFM1, VTI1B, DNAJA1, UROD, DEFB4A, VPS16, FTSJ3, TYMS, UBE2N, SPANXA2, NHLRC2, RMI1, PFDN1, ADAT3, TAF6L, PFDN4, ATAD5, NCKAP5L, MAP3K7, POT1, RPP25L, INTS14, CENPP,
SASS6, CFC1, WDR7, NAA35, MED1, HSCB, CCAR1, AMD1, ZNF212, DEFB114, ZNF638, MED19, LGALS9C, TMEM258, RPS19BP1, PAXBP1, TIMM22, UPK3BL1, ZBTB2, EEF1G, RBM44, TIPRL, FERMT2, CEP55, WDR26,
RNF168, DNLZ, TOE1, ALG10B, CHMP5, SOD2, COG3, PPP1R14B, IFNA4, BAZ1B, CSK, GNB1L, RBM48, NOLC1, MAGEA2, MSTO1, BOLA3, BAP1, WDR55, NRDC, GTF3C5, KDM5B, MPHOSPH6, SRP72, TADA1,
CXXC1, ISG15, ARFRP1, UBE2H, CAB39, ZNF141, OIP5, MRGPRX3, DDX19A, ZCRB1, SYT15, FNTB, MT1B, DPY30, PFDN5, NOC4L, ZNHIT3, PAICS, ARHGAP11A, VEZT, GET3, ARHGAP11B, MMS19, PPP2R2A, CMTR1,
DIS3, RTEL1, USP17L10, UFC1, NAA38, LARP1, RAB18, LYPD6B, GGNBP2, CTDNEP1, PTPA, CRIPTO, MIX23, YEATS4, GTF2H4, USP1, PRKACA, LAGE3, DNAJC11, UBE2G2, SLC25A38, SHQ1, CDK2, ZNF730, C22orf46P,
DRAP1, RRP36, FNBP4, TIMCC, XRN1, ARPC2, ITGB5, NUP35, ORC2, PIGC, RNF4, ORC5, H2AC4, NEK2
